Relations of Homo sapiens BUB3 in MSigDB transcription factor motif sets, through Pathway Commons

BUB3 has its expression controlled by FOXA1; FOXC1; FOXF2; FOXI1; FOXJ1; FOXJ2; FOXL1; FOXO1; FOXO3; FOXO4; FOXQ1; HNF1A; JUN; MECOM; POU2F1; TEF; ZEB1.